Gene-disease associations from all sources, text mining included, DisGeNET
Organism: Homo sapiens

Uterine hemorrhage: MMP2, MMP9, MMP26
Uterine ischaemia: TNF
Uterine leiomyosarcoma (less common): FH
Uterovaginal prolapse: EDN1
Uveoparotid Fever: HLA-DRB1
VABP: HABP2, KCNIP1
VACTERL ASSOCIATION, X-LINKED: ZIC3
VACTERL ASSOCIATION, X-LINKED, WITH OR WITHOUT HYDROCEPHALUS: ZIC3, FANCB
VACTERL Association With Hydrocephalus: FANCB, PTEN, ZIC3, HOXD13, IFT172
VACTERL syndrome with hydrocephalus: FANCB
VAGINOSIS: CXCL8
VAH, AUTOSOMAL RECESSIVE: ACVR2B, CFC1, CFC1B
VAN DER WOUDE SYNDROME 1: IRF6, GRHL3
VAN MALDERGEM SYNDROME 1: DCHS1
VAN MALDERGEM SYNDROME 2: FAT4
VAS DEFERENS, CONGENITAL BILATERAL ABSENCE OF: CFTR
VAS DEFERENS, CONGENITAL BILATERAL APLASIA OF, X-LINKED: ADGRG2
VASCULAR EMBOLISM: CEACAM5, CEACAM3, CEACAM7, PSG2
VEINS/LYMPHATICS: KRAS
VENOUS MALFORMATIONS, MULTIPLE CUTANEOUS AND MUCOSAL: TEK
VENOUS THROMBOSIS, SUSCEPTIBILITY TO: F13B
VENTRICULAR FIBRILLATION DURING MYOCARDIAL INFARCTION, SUSCEPTIBILITY TO: DPP6, SCN5A
VENTRICULAR SEPTAL DEFECT 1: GATA4
VENTRICULAR SEPTAL DEFECT 2: CITED2
VENTRICULAR SEPTAL DEFECT 3: NKX2-5
VENTRICULAR TACHYCARDIA, CATECHOLAMINERGIC POLYMORPHIC, 3: TECRL
VENTRICULAR TACHYCARDIA, CATECHOLAMINERGIC POLYMORPHIC, 4: CALM1
VENTRICULAR TACHYCARDIA, CATECHOLAMINERGIC POLYMORPHIC, 5, WITH OR WITHOUT MUSCLE WEAKNESS: TRDN, TRDN-AS1
VENTRICULAR TACHYCARDIA, SOMATIC: GNAI2
VERHEIJ SYNDROME: PUF60, SCRIB
VERTEBRAL ANOMALIES AND VARIABLE ENDOCRINE AND T-CELL DYSFUNCTION: TBX2
VERTEBRAL, CARDIAC, RENAL, AND LIMB DEFECTS SYNDROME 1: HAAO, KYNU
VERTEBRAL, CARDIAC, RENAL, AND LIMB DEFECTS SYNDROME 2: KYNU, HAAO
VERVERI-BRADY SYNDROME: QRICH1
VESICOURETERAL REFLUX 3: SOX17
VESICOURETERAL REFLUX 8: TNXB
VISUAL IMPAIRMENT AND PROGRESSIVE PHTHISIS BULBI: MARK3
VITAMIN B12 PLASMA LEVEL QUANTITATIVE TRAIT LOCUS 1: FUT2
VITAMIN K-DEPENDENT CLOTTING FACTORS, COMBINED DEFICIENCY OF, 2: VKORC1
VITILIGO-ASSOCIATED MULTIPLE AUTOIMMUNE DISEASE SUSCEPTIBILITY 6: PTPN22
